krt20
Homo sapiens, Harmonizome dataset GeneRIF Biological Term Annotations

keratin 20, type I. The protein encoded by this gene is a member of the keratin family. The keratins are intermediate filament proteins responsible for the structural integrity of epithelial cells and are subdivided into cytokeratins and hair keratins. The type I cytokeratins consist of acidic proteins which are arranged in pairs of heterotypic keratin chains. This cytokeratin is a major cellular protein of mature enterocytes and goblet cells and is specifically expressed in the gastric and intestinal mucosa. The type I cytokeratin genes are clustered in a region of chromosome 17q12-q21. [provided by RefSeq, Jul 2008] (NCBI Entrez Gene Database, 54474)

Set type: biological term
Association: gene-biological term associations from literature-supported statements describing functions of genes
Measurement: association by literature curation

Genes (2):
- CDX1 (caudal type homeobox 1)
- KRT20 (keratin 20)
